# asymmetric protein localization (GO:0008105)

Organism: Caenorhabditis elegans
Source: WormEnrichr library GO Biological Process AutoRIF
Set type: genes linked to the term through PubMed papers that mention both

Genes (116):
apr-1 bkip-1 cam-1 cav-1 cav-2 cdk-1 ced-10 cfz-2 chin-1 csnk-1 cul-2 cwn-1 dsh-2 dyn-1 eat-4 egl-19 egl-20 F15E6.3 F46C5.9 frk-1 gar-3 goa-1 gpa-16 gpb-1 gpr-1
gpr-2 gsk-3 ham-1 inx-19 ipla-1 kin-18 kin-19 laf-1 let-23 let-413 let-502 let-60 let-99 lin-17 lin-18 lin-2 lin-44 lin-5 lit-1 madd-2 mbk-2 mei-1 mes-1 mex-3 mex-5
mex-6 mig-10 mig-5 mom-2 mom-4 mom-5 mop-25.2 mrck-1 mtd-1 nhl-2 nmy-2 nos-3 nsy-1 oma-1 ooc-3 ooc-5 pal-1 par-1 par-3 par-4 par-5 par-6 pie-1 pkc-3 pop-1
rab-3 rho-1 ric-8 rnf-1 rsa-2 sax-3 sfa-1 skn-1 skp-1 skr-1 skr-2 slo-2 slt-1 smo-1 spd-3 spe-4 spn-4 spo-11 src-1 strd-1 syp-2 sys-1 tcc-1 tir-1 toe-2
unc-116 unc-2 unc-33 unc-40 unc-43 unc-44 unc-5 unc-53 unc-6 vang-1 wrm-1 xpo-1 zhp-3 zif-1 zip-3 zyg-11
